purine nucleoside transmembrane transport
Rattus norvegicus, Gene Ontology annotations

The process in which a purine nucleoside is transported across a membrane. A purine nucleoside is a purine base covalently bonded to a ribose or deoxyribose sugar.

Identifier: GO:0015860
Synonyms: purine nucleoside membrane transport
Parent terms: is a purine-containing compound transmembrane transport; is a nucleoside transmembrane transport
Aspect: biological process
Evidence codes: IBA biological aspect of ancestor; IEA electronic annotation; ISO sequence orthology

Genes annotated directly (7):
- LOC120101643 (sodium/nucleoside cotransporter 2-like): involved in, IEA
- LOC120101644 (sodium/nucleoside cotransporter 2-like): involved in, IEA
- Slc25a26 (solute carrier family 25 member 26): involved in, IEA
- Slc28a2 (solute carrier family 28 member 2): involved in, ISO
- Slc28a3 (solute carrier family 28 member 3): acts upstream of or within, ISO | involved in, IBA
- Slc29a1 (solute carrier family 29 member 1): involved in, IEA; ISO
- Slc29a2 (solute carrier family 29 member 2): involved in, ISO
